GO term: membrane depolarization during Purkinje myocyte cell action potential
Species: Bos taurus
Database: Gene Ontology annotations
Description: The process in which Purkinje myocyte membrane potential changes in the depolarizing direction from the negative resting potential towards the positive membrane potential that will be the peak of the action potential.
Identifier: GO:0086047
Parent terms: is a membrane depolarization during cardiac muscle cell action potential; part of Purkinje myocyte action potential
Aspect: biological process
Evidence codes: IEA electronic annotation

Genes annotated directly (2):
- SCN5A (sodium voltage-gated channel alpha subunit 5): involved in, IEA
- TRPM4 (transient receptor potential cation channel subfamily M member 4): involved in, IEA
